Gene set: duodenum
Species: Homo sapiens
Database: Harmonizome dataset TISSUES Curated Tissue Protein Expression Evidence Scores
Description: The first part of the small intestine extending from the pylorus to the jejunum. (BRENDA Tissue and Enzyme Source Ontology, BTO_0000365)
Set type: tissue
Association: protein-tissue associations by integrating evidence from manual literature curation
Measurement: association by literature curation

Genes (136):
ABCE1, ABT1, ACD, ADAT2, ARB2A, ARHGEF10, BAIAP2, BMP4, BOD1L1, BRAT1, CAB39, CASC3, CBR4, CCSAP, CDC23, CDK5RAP1, CERS6, CHCHD1, CHD8, CHST15, COLGALT2, CUX1, CUX2, DHRSX, DHX37,
DIO3, DLX2, DNA2, DST, DUSP3, EDC4, EEF1A2, EFNA3, EPRS1, ERF, ERLIN2, FAM131A, FAM3C, FBXL19, FLVCR1, GAA, GFM1, GLUD1, GON4L, GPX3, GUCA2A, HACD3, HAUS6, HELQ, HOOK3,
IER2, IFI27L1, ILF3, KANSL3, KERA, KIAA1549, KIF24, KLHL15, LSG1, LZTR1, MAMDC2, MFSD1, MGA, MOCS2, MREG, MRPL11, MTERF4, MYL6, NELL2, NLGN1, NOB1, NRF1, NRG1, NSUN4, NUFIP1,
OVCA2, P3H1, P4HTM, PAQR7, PDCD7, PDSS1, PHF5A, PIGO, PITPNM1, PMS2P5, PNPLA6, PPP1R11, PPP1R37, RECQL5, REXO1, RHEBL1, RNF121, RNF32, RRP7A, SBF2, SETD2, SLC26A6, SLC2A3, SLC38A6, SLC39A3,
SLC39A9, SLC71A1, SMARCC2, SMR3B, SPG7, ST7, ST7L, STT3A, STX3, SUGP2, TAF2, TBC1D2B, TDP2, TET3, TGFB1, TMEM143, TMEM183A, TMPRSS15, TMX1, TUBA1C, USH1C, UVSSA, VPS16, WDFY3, ZCCHC8,
ZDHHC2, ZDHHC7, ZFR, ZNF248, ZNF271P, ZNF33B, ZNF507, ZNF573, ZNF644, ZSCAN9, ZUP1
